Organism: Mus musculus
Source: miEAA, GO Annotations indirect mature

microRNAs (12):
mmu-miR-9-5p, mmu-miR-345-3p, mmu-miR-1950, mmu-miR-3473c, mmu-miR-136-5p, mmu-miR-340-5p, mmu-miR-122-5p, mmu-miR-15a-5p, mmu-miR-324-5p, mmu-miR-377-3p, mmu-miR-140-5p, mmu-miR-5101

microRNA set: response to stress (GO:0006950)
